Organism: Homo sapiens
Source: Harmonizome dataset HMDB Metabolites of Enzymes
Set type: metabolite
Association: protein-metabolite associations by manual literature curation
Measurement: association by literature curation

Genes (39):
- B3GALT5 (beta-1,3-galactosyltransferase 5)
- B3GNT5 (UDP-GlcNAc:betaGal beta-1,3-N-acetylglucosaminyltransferase 5)
- CD1A (CD1a molecule)
- CD1B (CD1b molecule)
- CD1C (CD1c molecule)
- CD1D (CD1d molecule)
- CD1E (CD1e molecule)
- CPTP (ceramide-1-phosphate transfer protein)
- GBA2 (glucosylceramidase beta 2)
- GBGT1 (globoside alpha-1,3-N-acetylgalactosaminyltransferase 1 (FORS blood group))
- GLTP (glycolipid transfer protein)
- GLTPD2 (glycolipid transfer protein domain containing 2)
- GM2A (ganglioside GM2 activator)
- GPAA1 (glycosylphosphatidylinositol anchor attachment 1)
- LBP (lipopolysaccharide binding protein)
- NPC2 (NPC intracellular cholesterol transporter 2)
- PIGA (phosphatidylinositol glycan anchor biosynthesis class A)
- PIGB (phosphatidylinositol glycan anchor biosynthesis class B)
- PIGC (phosphatidylinositol glycan anchor biosynthesis class C)
- PIGF (phosphatidylinositol glycan anchor biosynthesis class F)
- PIGG (phosphatidylinositol glycan anchor biosynthesis class G (EMM blood group))
- PIGH (phosphatidylinositol glycan anchor biosynthesis class H)
- PIGK (phosphatidylinositol glycan anchor biosynthesis class K)
- PIGL (phosphatidylinositol glycan anchor biosynthesis class L)
- PIGM (phosphatidylinositol glycan anchor biosynthesis class M)
- PIGN (phosphatidylinositol glycan anchor biosynthesis class N)
- PIGO (phosphatidylinositol glycan anchor biosynthesis class O)
- PIGP (phosphatidylinositol glycan anchor biosynthesis class P)
- PIGQ (phosphatidylinositol glycan anchor biosynthesis class Q)
- PIGS (phosphatidylinositol glycan anchor biosynthesis class S)
- PIGT (phosphatidylinositol glycan anchor biosynthesis class T)
- PIGU (phosphatidylinositol glycan anchor biosynthesis class U)
- PIGV (phosphatidylinositol glycan anchor biosynthesis class V)
- PIGW (phosphatidylinositol glycan anchor biosynthesis class W)
- PIGX (phosphatidylinositol glycan anchor biosynthesis class X)
- PIGY (phosphatidylinositol glycan anchor biosynthesis class Y)
- PIGZ (phosphatidylinositol glycan anchor biosynthesis class Z (Gwada blood group))
- PLEKHA8 (pleckstrin homology domain containing A8)
- PLEKHA8P1 (pleckstrin homology domain containing A8 pseudogene 1)

Gene set: Ganglioside GD2 (d18:1/20:0)
Link: http://www.hmdb.ca/metabolites/HMDB04927
